# Procainamide

Organism: Homo sapiens
Source: Harmonizome dataset DrugBank Drug Targets
Set type: drug
Association: protein-drug associations by manual literature curation
Measurement: association by literature curation

4-Aminobenzamide substituted on the amide N by a 2-(diethylamino)ethyl group. It is a pharmaceutical antiarrhythmic agent used for the medical treatment of cardiac arrhythmias. (Chemical Entities of Biological Interest Ontology, CHEBI_8428)

Genes (8):
- SLC22A3 (solute carrier family 22 member 3)
- SLC22A2 (solute carrier family 22 member 2)
- BCHE (butyrylcholinesterase)
- SLC22A4 (solute carrier family 22 member 4)
- SCN5A (sodium voltage-gated channel alpha subunit 5)
- SLC22A5 (solute carrier family 22 member 5)
- DNMT1 (DNA methyltransferase 1)
- SLC22A1 (solute carrier family 22 member 1)

Link: http://www.drugbank.ca/drugs/DB01035
